# RP5-1077H22.1

Organism: Homo sapiens
Source: miEAA, NPInter mature

microRNAs (7):
- hsa-miR-28-3p
- hsa-miR-338-3p
- hsa-miR-3139
- hsa-miR-708-3p
- hsa-miR-497-3p
- hsa-miR-874-3p
- hsa-miR-15b-5p
